GOBP_VASCULAR_ASSOCIATED_SMOOTH_MUSCLE_CELL_DEVELOPMENT
Mus musculus, MSigDB 2026.2.Mm, GO biological process

vascular associated smooth muscle cell development

Exact source: GO:0097084

Members (13):
- Hey2 (hairy/enhancer-of-split related with YRPW motif 2)
- Adm (adrenomedullin)
- Ednra (endothelin receptor type A)
- Vegfa (vascular endothelial growth factor A)
- Smad6 (SMAD family member 6)
- Hes1 (hes family bHLH transcription factor 1)
- Ramp2 (receptor (calcitonin) activity modifying protein 2)
- Comp (cartilage oligomeric matrix protein)
- Eng (endoglin)
- Pbrm1 (polybromo 1)
- Efemp2 (epidermal growth factor-containing fibulin-like extracellular matrix protein 2)
- Notch1 (notch 1)
- Sgcb (sarcoglycan, beta (dystrophin-associated glycoprotein))
